Organism: Homo sapiens
Source: ChEA3 tissue library, all tissues
Content: genes co-expressed with the factor in samples of this tissue

Co-expressed genes (300):
MRPS12, CHCHD10, TMEM250, PSENEN, RPL27, SLC33A2, TBX1, SPOUT1, HMGN5, HMX1, JMJD8, NELFB, CDC34, DCXR, TAF10, P2RY11, CTDNEP1, WNT7B, LRRC61, GYS1, DYRK1B, SENP3, PRR7, C19orf47, PRMT7,
HSPBP1, ZNF580, SRM, SLC35D3, PPP1R35, CPTP, GATD3, COMTD1, PNMA6A, GPAA1, SLC25A10, RAB11FIP3, RNF31, ZNF865, ZNF219, AKT1S1, ECI1, STK11, ZNF787, RAB40C, ZNF48, TST, CCDC106, ARHGDIA, AC005229.5,
UFSP1, MED25, GGA3, FHL3, GIPC1, UNC93B1, SPATA2L, ZNF358, CBY2, SNTA1, ELP5, DMPK, PTOV1, RPS9, CLN6, GRAMD1A, MCRIP2, DDX54, FZR1, SDSL, PLEKHM2, TRIP6, TWF2, SLC2A4RG, CSNK1D,
UBTD1, RPL10, INAFM1, AP5Z1, SSBP4, RTEL1-TNFRSF6B, PRPF38AP2, TIGD5, SMO, OR8B7P, CENPB, RAB5C, BAX, HPS6, HNRNPA3P13, TICAM1, HJV, E4F1, ANAPC2, ANKRD16, GFER, CLPP, MYPOP, OTX1, ADCK2,
VPS4A, RCE1, ST6GALNAC4, RECQL4, NPM3, CAPNS1, ATG4D, EXOC3L4, CARD19, CCHCR1, SPSB2, ATP6V0C, ALDH16A1, NR2F6, ZNF446, NPEPL1, MZT2B, MLST8, SLC25A1, OR6L2P, KLHL38, MPND, RP11-359M6.2, MLLT1, ANKRD23,
IMPDH1, DOHH, SHARPIN, STRA13, AGAP3, SAMD11, TMEM52, C8orf82, CIMAP1B, SELENOO, GBA1LP, HSD17B1, CKM, MYLK2, KAZALD1, HDAC10, WFIKKN1, PROB1, MBD3, BTBD2, CACTIN, GAMT, METRN, ZNF205, BTBD6,
PACSIN3, TMEM38A, ASB10, MID1IP1, IFFO1, ACTA1, WDTC1, ADSS1, LMF2, CDT1, HS1BP3, NOP53, MT-ATP6, NAT14, RTN2, TMEM129, ACP4, UBAC1, DUSP13B, RP1-15D7.1, STAC3, SF3A2, LRRC14B, PIM3, FZD9,
PERM1, THAP7, SHISA4, SMTNL1, HCFC1R1, AJM1, FHOD1, TNNT1, LRRC24, UBALD1, CCDC71, DNPH1, RNF208, ATG9A, RPS15AP27, ZNF646, MAP2K2, GGCX, COQ8A, SIX5, TMOD4, AVPR2, PPDPF, MYOZ1, EEF1B2P8,
GRK6, KLF16, TELO2, DIPK1B, LRRC20, MOGS, SYPL2, DCAF15, MAPKAPK2, ZSWIM4, FITM1, SEMA6C, CORO6, RPL23A, DUS1L, PTPN23, AMDHD2, TLX3, CAPN15, PRKACA, MYADML2, BAG6, RP11-20O24.4, PPP1R12C, ISOC2,
MYBPC2, PYGM, NXPH4, CTU2, SH2B2, ATP2A1, SPATA32, RP11-419N10.5, NECAB3, ATP5MC2, CASQ1, KIAA2013, TMEM259, WBP1, COX6A2, C10orf71, SLN, TCAP, HEXIM1, LZTR1, NTN3, MXD4, CYC1, TRIP10, RPL7P35,
USF2, STK40, NKX2-8, CHMP4B, RNASEK, UBALD2, PPP1R14B, RNF123, H2AX, ANTKMT, SCAF1, JUND, CNPPD1, TCEA2, KCTD17, ARHGEF18, SCN4A, OGFR, SNAPC2, MARK4, B3GALT4, NAPRT, CACNG1, TRIM54, TAF6L,
DVL1, PTGES2, PTP4A3, PEX39, AMPD1, CBX8, ZBTB22, CNOT3, MB, MRPL41, DHRS7C, CIMAP1A, CDK16, CBR3, NCLN, ERF, BORCS6, PPDPFL, LIG1, PPP6R1, ASB2, SMTNL2, GSK3A, UCP3, F8A1

Transcription factor: ZNF784 (zinc finger protein 784)
